GO term: glial cell-derived neurotrophic factor receptor activity
Species: Bos taurus
Database: Gene Ontology annotations
Description: Combining with glial cell line-derived neurotrophic factor and transmitting the signal from one side of the membrane to the other to initiate a change in cell activity.
Identifier: GO:0016167
Synonyms: GDNF receptor activity; glial cell line-derived neurotrophic factor receptor activity
Parent terms: is a cytokine receptor activity
Aspect: molecular function
Evidence codes: IBA biological aspect of ancestor; IEA electronic annotation; ISS sequence or structural similarity

Genes annotated directly (4):
- GFRA2 (GDNF family receptor alpha 2): enables, IBA; IEA; ISS
- GFRA3 (GDNF family receptor alpha 3): enables, IEA
- GFRA4 (GDNF family receptor alpha 4): enables, IBA; IEA
- GFRAL (GDNF family receptor alpha like): enables, IEA
